Set: dendritic cell differentiation
Species: Homo sapiens
Database: Harmonizome dataset GO Biological Process Annotations 2023
Description: The process in which a precursor cell type acquires the specialized features of a dendritic cell. A dendritic cell is a leukocyte of dendritic lineage specialized in the uptake, processing, and transport of antigens to lymph nodes for the purpose of stimulating an immune response via T cell activation. (Gene Ontology, GO_0097028)
Link: http://amigo.geneontology.org/amigo/term/GO_0097028
Set type: biological process
Association: gene-biological process associations from curated gene annotations
Measurement: association by literature curation

Genes (23):
- AXL (AXL receptor tyrosine kinase)
- BATF (basic leucine zipper ATF-like transcription factor)
- BATF2 (basic leucine zipper ATF-like transcription factor 2)
- BATF3 (basic leucine zipper ATF-like transcription factor 3)
- CAMK4 (calcium/calmodulin dependent protein kinase IV)
- CCL19 (C-C motif chemokine ligand 19)
- CCR7 (C-C motif chemokine receptor 7)
- CLU (clusterin)
- CSF2 (colony stimulating factor 2)
- DCSTAMP (dendrocyte expressed seven transmembrane protein)
- DHRS2 (dehydrogenase/reductase 2)
- F2RL1 (F2R like trypsin receptor 1)
- FLT3 (fms related receptor tyrosine kinase 3)
- GAS6 (growth arrest specific 6)
- IL4 (interleukin 4)
- IRF8 (interferon regulatory factor 8)
- LGALS9 (galectin 9)
- LILRB1 (leukocyte immunoglobulin like receptor B1)
- LYN (LYN proto-oncogene, Src family tyrosine kinase)
- PRTN3 (proteinase 3)
- TGFBR2 (transforming growth factor beta receptor 2)
- TREM2 (triggering receptor expressed on myeloid cells 2)
- UBD (ubiquitin like modifier D)
